# dilated cardiomyopathy 1JJ

Organism: Xenopus laevis
Source: Alliance of Genome Resources disease annotations
Evidence codes: IEA electronic annotation

A dilated cardiomyopathy that has material basis in mutation in the LAMA4 gene on chromosome 6q21.

Associated genes (2):
- lama4.L (laminin subunit alpha 4 L homeolog): implicated via orthology, IEA based on LAMA4 (Hsa)
- lama4.S (laminin subunit alpha 4 S homeolog): implicated via orthology, IEA based on LAMA4 (Hsa)

Identifier: DOID:0110438
Synonyms: CMD1JJ; LAMA4-RELATED CONDITION
Parent terms: is a autosomal dominant disease; is a dilated cardiomyopathy
